Organism: Aspergillus nidulans FGSC A4
Source: Gene Ontology annotations
Aspect: biological process
Evidence codes: IBA biological aspect of ancestor; IEA electronic annotation

Genes annotated directly: involved in, IBA (14):
ANIA_00237, ANIA_00637, ANIA_02079, ANIA_02693, ANIA_04232, ANIA_04471, ANIA_07107, ANIA_08247, ANIA_10200, dbp10, mak5, mrh4, nop12, nsa2

Genes annotated directly: involved in, IEA (7):
ANIA_00133, ANIA_01215, ANIA_08073, ANIA_08491, rai1, tif6, ytm1

Genes annotated directly: involved in, IBA; IEA (7):
- nop7 (mRNA-binding ribosome synthesis protein NOP7)
- has1 (ATP-dependent RNA helicase HAS1)
- ANIA_01228 (60S ribosomal uL29 domain-containing protein)
- spb1 (rRNA methyltransferase spb1)
- dbp9 (ATP-dependent DNA/RNA helicase)
- ANIA_06612 (ribosome biosynthesis protein MAK16)
- erb1 (ribosome biogenesis protein ERB1)

Further genes annotated to more specific terms (5):
ANIA_02147, ANIA_10055, dbp7, grc3, rpl37

GO term: maturation of LSU-rRNA from tricistronic rRNA transcript (SSU-rRNA, 5.8S rRNA, LSU-rRNA)
Any process involved in the maturation of a precursor Large SubUnit (LSU) ribosomal RNA (rRNA) molecule into a mature LSU-rRNA molecule from the pre-rRNA molecule originally produced as a tricistronic rRNA transcript that contains the Small Subunit (SSU) rRNA, 5.8S rRNA, and Large Subunit (LSU) in that order from 5' to 3' along the primary transcript.
Identifier: GO:0000463
Parent terms: is a maturation of LSU-rRNA
Child terms with annotated genes: cleavage in ITS2 between 5.8S rRNA and LSU-rRNA of tricistronic rRNA transcript (SSU-rRNA, 5.8S rRNA, LSU-rRNA) (3); endonucleolytic cleavage in ITS1 upstream of 5.8S rRNA from tricistronic rRNA transcript (SSU-rRNA, 5.8S rRNA, LSU-rRNA) (3)
